Gene list: sensory neuron migration (GO:1904937)
Species: Caenorhabditis elegans
Database: WormEnrichr library GO Biological Process GeneRIF Predicted zscore
Set type: genes predicted for the term from their co-expression with genes already linked to it

Genes (200):
aat-3 acy-1 agr-1 ags-3 alr-1 apl-1 arrd-4 asd-2 ast-1 atf-6 bath-38 bkip-1 C05E11.3 C08F1.10 C08F1.11 C11H1.7 C16H3.3 C17G1.5 C29H12.6 C32D5.7 C35E7.4 C40A11.6 C44H9.7 C56G2.4 calf-1
cdh-9 ceh-20 ceh-22 ceh-27 ceh-31 ceh-34 ceh-36 ceh-45 ceh-48 ceh-6 cfz-2 che-2 cnd-1 cpg-24 cutl-20 cwn-2 daf-10 daf-19 ddr-2 del-2 dgk-2 dgn-1 dma-1 dmd-4 dmd-5
dsh-1 dsl-3 dyf-1 dyf-6 eat-16 efn-2 egl-30 ergi-1 eri-12 eva-1 F07A5.4 F11D5.1 F13E9.11 F20C5.6 F26E4.7 F28E10.1 F32D1.3 F33E2.5 F33G12.6 F38B6.6 F42C5.9 F45E1.1 F45E10.2 F47G4.4 F52G3.1
F53B3.5 F54E4.3 F57A8.1 F57G12.1 F58H1.5 F59B2.8 faxc-1 fbxb-101 fbxb-77 fbxc-40 fkh-2 flcn-1 fmil-1 ftt-2 gmap-1 goa-1 gogo-1 H28G03.2 hlh-14 hpk-1 hst-3.2 igcm-3 igcm-4 insc-1 jmjd-3.1
K09F5.6 kal-1 ldb-1 let-526 lim-7 lin-11 lin-39 lipl-7 lntl-1 lrch-1 lron-11 mab-20 magu-2 marc-4 mec-8 mig-10 miz-1 mks-3 mls-2 mps-2 ncam-1 nlr-1 nsy-4 pat-9 pha-4
plx-2 pptr-1 pros-1 ptb-1 ptp-3 ptr-5 rabr-1 rgs-1 rhgf-2 ric-19 ric-3 rig-5 rrc-1 sad-1 scpl-3 sdn-1 sem-4 set-19 sfrp-1 smp-1 somi-1 spig-12 sptf-1 sto-1 sto-4
sup-12 sup-37 svop-1 syd-1 syd-9 syg-2 T14B1.1 T20F10.2 T20F5.4 T26C12.3 T28D6.4 T28F4.1 tab-1 tlp-1 tsp-17 ttbk-7 ttr-52 ttx-1 ttyh-1 twf-2 ugt-50 unc-115 unc-129 unc-3 unc-30
unc-39 unc-5 unc-62 unc-86 vab-3 vab-7 W03G11.4 W04A8.4 W06H8.6 wrk-1 Y105E8B.7 Y110A2AL.4 Y51H4A.1 Y65A5A.1 Y67A10A.7 Y67D8C.9 Y73F8A.5 zag-1 zchc-1A zfp-1 zig-10 zig-8 ZK287.1 ZK512.1 ztf-6
